Organism: Mus musculus
Source: miEAA, NPInter mature

microRNAs (15):
- mmu-miR-1967
- mmu-miR-340-3p
- mmu-miR-485-3p
- mmu-miR-125a-3p
- mmu-miR-871-5p
- mmu-miR-875-3p
- mmu-miR-484
- mmu-miR-126a-5p
- mmu-miR-214-3p
- mmu-miR-188-3p
- mmu-miR-9-3p
- mmu-miR-677-5p
- mmu-miR-694
- mmu-miR-541-5p
- mmu-miR-761

microRNA set: Pttg1ip
